microRNA: mmu-miR-19a-3p (part 2 of 3)
Species: Mus musculus
Database: DIANA-TarBase v9

Targets supported by HITS-CLIP, continued:
Hif3a, Hint1, Hint3, Hip1, Hipk1, Hipk2, Hipk3, Hira, Hivep1, Hivep2, Hivep3, Hjurp, Hjv, Hk1, Hk2, Hltf, Hmbox1, Hmg20a, Hmga2, Hmgb2, Hmgcr, Hmgcs1, Hmgcs2, Hmgn3, Hmgxb3,
Hmgxb4, Hmmr, Hmox2, Hnrnpa0, Hnrnpa2b1, Hnrnpab, Hnrnpc, Hnrnpd, Hnrnpdl, Hnrnpf, Hnrnph1, Hnrnph3, Hnrnpk, Hnrnpl, Hnrnpll, Hnrnpm, Hnrnpr, Hnrnpu, Hnrnpul1, Hnrnpul2, Homer1, Homer3, Hook1, Hook3, Hoxa10,
Hoxa7, Hoxc10, Hoxc11, Hoxc13, Hoxc5, Hoxc6, Hpca, Hpf1, Hpgd, Hprt1, Hpse, Hrc, Hs2st1, Hs3st1, Hs3st3b1, Hs6st1, Hsbp1, Hsd11b1, Hsd17b12, Hsd17b4, Hsd17b7, Hsdl1, Hsdl2, Hsf2, Hsp90aa1,
Hsp90b1, Hspa12a, Hspa13, Hspa14, Hspa1b, Hspa4, Hspa4l, Hspa5, Hspa8, Hspa9, Hspb2, Hspb8, Hspd1, Hspe1, Hspg2, Hsph1, Htatsf1, Htr1b, Htra1, Htra2, Htt, Hus1, Huwe1, Hvcn1, Hyal1,
Hyal2, Hycc1, Hycc2, Hykk, Hyou1, Iars1, Ibtk, Icam2, Ice1, Ice2, Icmt, Icos, Id2, Id3, Id4, Ide, Idh1, Idh3a, Idh3b, Idh3g, Ids, Ier2, Ier3ip1, Ier5, Iffo1,
Iffo2, Ifi209, Ifi44, Ifi47, Ifit1, Ifitm2, Ifnar1, Ifnar2, Ifng, Ifngr1, Ifngr2, Ifrd1, Ift140, Ift172, Ift20, Ift57, Ift70b, Ift80, Igbp1, Igdcc4, Igf1, Igf1r, Igf2bp2, Igf2bp3, Igf2r,
Igfals, Igfbp3, Igfbp4, Igfbp7, Igip, Igsf3, Igtp, Ihh, Iigp1, Ikbip, Ikbkb, Ikzf1, Ikzf2, Ikzf4, Ikzf5, Il10ra, Il10rb, Il12rb1, Il12rb2, Il15ra, Il17ra, Il17rd, Il18rap, Il1r1, Il1rap,
Il20rb, Il21, Il21r, Il24, Il2ra, Il2rb, Il2rg, Il4, Il4ra, Il5ra, Il6ra, Il6st, Il7r, Ildr2, Ilf3, Ilk, Ilkap, Ilrun, Immt, Imp4, Impa1, Impa2, Impact, Impdh1, Inafm2,
Inava, Incenp, Inf2, Ing1, Ing3, Ing4, Ing5, Inhba, Inhbb, Inmt, Ino80, Ino80d, Inpp4a, Inpp4b, Inpp5a, Inpp5b, Inpp5f, Insig1, Insig2, Insm1, Insr, Ints10, Ints12, Ints14, Ints2,
Ints3, Ints4, Ints5, Ints6, Ints6l, Ints7, Ints9, Invs, Ip6k1, Ip6k2, Ip6k3, Ipcef1, Ipmk, Ipo11, Ipo13, Ipo4, Ipo5, Ipo7, Ipo8, Ipo9, Ippk, Iqcc, Iqgap1, Iqgap2, Iqgap3,
Iqsec1, Iqsec2, Irag2, Irak2, Irak4, Ireb2, Irf1, Irf2, Irf2bp2, Irf2bpl, Irf3, Irf4, Irf8, Irgm2, Irs1, Irs2, Isca1, Iscu, Isg20l2, Islr, Isy1, Itch, Itfg1, Itga2, Itga4,
Itga5, Itga6, Itga7, Itgal, Itgav, Itgb1, Itgb2, Itgb3, Itgb6, Itgb8, Itih1, Itih2, Itih3, Itih4, Itk, Itm2a, Itm2b, Itpk1, Itpka, Itpkb, Itpr1, Itpr2, Itpr3, Itprid2, Itpripl2,
Itsn1, Itsn2, Ivns1abp, Iws1, Jade1, Jade2, Jade3, Jak1, Jak2, Jak3, Jakmip1, Jam2, Jarid2, Jazf1, Jcad, Jdp2, Jkamp, Jmjd1c, Jmjd8, Jmy, Josd1, Jph3, Jtb, Jun, Junb,
Jund, Kalrn, Kank2, Kansl1, Kansl1l, Kansl3, Kantr, Kars1, Kat2b, Kat5, Kat6a, Katnbl1, Katnip, Kbtbd11, Kbtbd2, Kbtbd4, Kbtbd6, Kbtbd7, Kbtbd8, Kcmf1, Kcna1, Kcnb1, Kcnc1, Kcnc3, Kcnh5,
Kcnh7, Kcnj10, Kcnj2, Kcnj3, Kcnk10, Kcnk5, Kcnk9, Kcnn3, Kcnq1, Kcns3, Kctd10, Kctd12, Kctd12b, Kctd18, Kctd20, Kctd3, Kctd5, Kctd7, Kctd9, Kdelr1, Kdelr2, Kdelr3, Kdm1a, Kdm2b, Kdm3a,
Kdm3b, Kdm4a, Kdm4b, Kdm5a, Kdm5b, Kdm5c, Kdm5d, Kdm6b, Kdm7a, Kdr, Kdsr, Keg1, Khdc4, Kics2, Kidins220, Kif11, Kif13b, Kif14, Kif15, Kif16b, Kif18a, Kif1b, Kif1c, Kif20a, Kif20b,
Kif21a, Kif21b, Kif26b, Kif2a, Kif2c, Kif3a, Kif3b, Kif4, Kif5a, Kif5b, Kif5c, Kifap3, Kifbp, Kirrel1, Kit, Klc1, Klf10, Klf11, Klf12, Klf13, Klf15, Klf2, Klf3, Klf4, Klf5,
Klf6, Klf7, Klf9, Klhdc10, Klhdc2, Klhdc3, Klhdc8a, Klhl12, Klhl13, Klhl15, Klhl18, Klhl2, Klhl20, Klhl21, Klhl22, Klhl24, Klhl25, Klhl26, Klhl28, Klhl31, Klhl41, Klhl42, Klhl5, Klhl6, Klhl8,
Klhl9, Klkb1, Klrc1, Klrk1, Kmt2a, Kmt2b, Kmt2c, Kmt2d, Kmt2e, Kmt5a, Kmt5b, Kmt5c, Kng1, Knl1, Knop1, Kntc1, Kpna1, Kpna3, Kpna4, Kpna6, Kpnb1, Kras, Kremen1, Krit1, Krr1,
Krt5, Krtcap2, Ksr1, Kti12, Ktn1, Kyat1, Kynu, L3mbtl3, Lactb2, Lama5, Lamb1, Lamc1, Lamc2, Lamp1, Lamp2, Lamtor3, Lamtor5, Lancl2, Lancl3, Lap3, Laptm4b, Laptm5, Larp1, Larp1b, Larp4,
Larp4b, Lars1, Lars2, Lasp1, Lats1, Lbh, Lbr, Lck, Lclat1, Lcn2, Lcor, Lcorl, Lcp1, Lcp2, Ldah, Ldb1, Ldha, Ldhb, Ldlr, Ldlrad4, Ldlrap1, Lef1, Lemd2, Lemd3, Leng8,
Leo1, Lepr, Leprot, Leprotl1, Letm1, Letmd1, Lfng, Lgals3, Lgals3bp, Lgals7, Lgals8, Lgals9, Lgalsl, Lgr4, Lhfpl2, Lhfpl6, Lif, Lifr, Limd1, Limd2, Lims1, Lin54, Lin7c, Lin9, Lingo1,
Lingo3, Lins1, Lipa, Lipg, Litaf, Lix1l, Llgl1, Llgl2, Llph, Lman1, Lman2, Lmbr1l, Lmbrd1, Lmbrd2, Lmln, Lmnb1, Lmo2, Lmo4, Lmod2, Lmtk2, Lnpep, Lnpk, Lnx2, Lonp1, Lonp2,
Lonrf1, Loxl2, Loxl4, Lpar4, Lpar5, Lpar6, Lpcat1, Lpcat2, Lpcat3, Lpgat1, Lpin1, Lpin2, Lpl, Lpp, Lpxn, Lratd2, Lrba, Lrch1, Lrch2, Lrch3, Lrch4, Lrfn4, Lrg1, Lrif1, Lrig1,
Lrig2, Lrig3, Lrp1, Lrp10, Lrp11, Lrp12, Lrp4, Lrp6, Lrp8, Lrpap1, Lrpprc, Lrrc1, Lrrc17, Lrrc28, Lrrc32, Lrrc40, Lrrc41, Lrrc47, Lrrc57, Lrrc58, Lrrc7, Lrrc8a, Lrrc8b, Lrrc8c, Lrrc8d,
Lrrcc1, Lrrfip1, Lrrk1, Lrrn2, Lrrtm2, Lsg1, Lsm11, Lsm14a, Lsm14b, Lsm6, Lsm8, Lta, Lta4h, Ltbp1, Ltbr, Ltn1, Luc7l2, Luc7l3, Lurap1l, Luzp1, Lvrn, Ly75, Ly9, Lyn, Lypd6,
Lypla1, Lyrm2, Lyrm4, Lyset, Lysmd4, Lyst, Lyz2, Lztfl1, Lztr1, Lzts3, M6pr, Macf1, Macir, Maco1, Macroh2a1, Madd, Maea, Maf, Mafb, Maff, Mafg, Maged1, Magi1, Magi3, Magoh,
Magt1, Maip1, Malsu1, Malt1, Mamdc2, Maml1, Maml2, Maml3, Man1a, Man1a2, Man1c1, Man2a1, Man2a2, Man2b1, Manba, Manea, Map1a, Map1b, Map1lc3b, Map2, Map2k1, Map2k2, Map2k3, Map2k4, Map3k1,
Map3k11, Map3k12, Map3k14, Map3k2, Map3k20, Map3k3, Map3k5, Map3k8, Map3k9, Map4, Map4k3, Map4k4, Map4k5, Map7, Map9, Mapk1, Mapk14, Mapk1ip1l, Mapk6, Mapk7, Mapk8, Mapk9, Mapkap1, Mapkapk2, Mapkbp1,
Mapre1, Mapre2, Mapre3, Marchf2, Marchf3, Marchf5, Marchf6, Marchf7, Marchf8, Marcks, Marcksl1, Marf1, Mark2, Mark3, Mark4, Mars1, Marveld1, Masp1, Masp2, Mast2, Mast3, Mast4, Mastl, Mat1a, Mat2a,
Mat2b, Matn2, Matr3, Mau2, Max, Maz, Mb, Mbd1, Mbd5, Mbd6, Mbl1, Mblac2, Mbnl1, Mbnl2, Mbnl3, Mboat1, Mboat2, Mboat7, Mbp, Mbtd1, Mbtps1, Mbtps2, Mcc, Mcl1, Mcm2,
Mcm3, Mcm3ap, Mcm4, Mcm5, Mcm6, Mcm8, Mcmbp, Mcoln1, Mcrip2, Mctp2, Mcts1, Mcu, Mdc1, Mdfic, Mdh1, Mdh2, Mdm2, Mdm4, Mdn1, Me1, Me2, Meak7, Mecom, Mecp2, Med1,
Med12, Med12l, Med13, Med13l, Med14, Med15, Med17, Med19, Med21, Med23, Med28, Med31, Med4, Med6, Medag, Mef2a, Mef2c, Mef2d, Megf10, Meis1, Meis2, Melk, Memo1, Men1, Mepce,
Mesd, Mest, Met, Metap1, Metap2, Mettl16, Mettl25b, Mettl26, Mettl27, Mettl28, Mettl3, Mettl5, Mettl6, Mettl9, Mex3a, Mex3b, Mex3c, Mex3d, Mfap3l, Mfap5, Mfhas1, Mfn1, Mfn2, Mfsd11, Mfsd12,
Mfsd2a, Mfsd6, Mga, Mgam, Mgat1, Mgat3, Mgat4a, Mgat4b, Mgat5, Mgrn1, Mia2, Mia3, Mib1, Mical2, Mical3, Micall1, Micu1, Micu2, Micu3, Mid1ip1, Mid2, Mideas, Midn, Mief1, Mief2,
Mier2, Mier3, Mif4gd, Miga1, Mims1, Mindy2, Mindy3, Mink1, Minpp1, Mios, Mipep, Mis12, Mitf, Mkln1, Mknk1, Mknk2, Mlec, Mlf2, Mlh3, Mllt1, Mllt10, Mllt3, Mllt6, Mlxip, Mlxipl,
Mmaa, Mmab, Mmachc, Mmd, Mmgt1, Mmp11, Mmp12, Mmp14, Mmp2, Mmp24, Mms19, Mms22l, Mmut, Mnat1, Mnt, Mob1a, Mob1b, Mob2, Mob3a, Mob3b, Mob3c, Mob4, Mocos, Mogs, Mon2,
Morc2a, Morc3, Morf4l2, Mosmo, Mospd2, Mospd3, Mpdz, Mphosph10, Mphosph8, Mphosph9, Mplkip, Mpp7, Mprip, Mpst, Mpv17, Mpv17l, Mpzl1, Mpzl2, Mpzl3, Mrc1, Mreg, Mrpl1, Mrpl17, Mrpl21, Mrpl35,
Mrpl37, Mrpl44, Mrps11, Mrps17, Mrps18b, Mrps24, Mrps31, Mrps35, Mrps5, Mrps9, Mrs2, Mrtfa, Mrtfb, Ms4a4b, Ms4a4c, Ms4a6d, Ms4a7, Msantd2, Msantd4, Msh2, Msh3, Msi2, Msl1, Msl3, Msmo1,
Msn, Msrb3, Msto1, mt-Co1, mt-Cytb, mt-Nd1, mt-Nd5, Mt1, Mt2, Mta2, Mta3, Mtarc2, Mtbp, Mtcl1, Mtcl2, Mtcl3, Mtdh, Mterf3, Mtf1, Mtf2, Mtfmt, Mtfr1, Mtfr1l, Mthfd1, Mthfd1l,
Mthfd2, Mthfr, Mtif2, Mtif3, Mtln, Mtm1, Mtmr1, Mtmr10, Mtmr12, Mtmr14, Mtmr3, Mtmr4, Mtmr6, Mtmr9, Mtor, Mtpap, Mtpn, Mtrex, Mtrr, Mtss1, Mtss2, Mttp, Mtus1, Mtx2, Mug1,
Mul1, Mup3, Musk, Mx1, Mxd1, Mxd4, Mxi1, Mxra8, Myadm, Myb, Mybbp1a, Mybl1, Mybph, Myc, Mycbp, Mycbp2, Mycl, Mycn, Myd88, Mydgf, Myef2, Myg1, Myh1, Myh3, Myh7,
Myh8, Myh9, Myl12a, Myl4, Mylk, Mylk2, Mynn, Myo10, Myo18a, Myo19, Myo1c, Myo1f, Myo5a, Myo5b, Myo6, Myo9a, Myo9b, Myod1, Myof, Myog, Myom1, Myom2, Myom3, Myorg, Myrf,
Mysm1, Myt1l, Mzt1, N4bp1, N4bp2, N4bp2l1, N4bp2l2, Naa15, Naa16, Naa25, Naa30, Naa38, Naa40, Naa50, Naaladl2, Nab1, Nab2, Nabp1, Naca, Nacc1, Nacc2, Nadk, Nadk2, Nae1, Naf1,
Naglu, Nags, Naif1, Nampt, Nanos1, Nap1l1, Nap1l3, Nap1l4, Napa, Napg, Narf, Nars1, Nars2, Nasp, Nat8, Nat8f1, Natd1, Nav1, Nav2, Nav3, Naxe, Nbas, Nbea, Nbeal1, Nbl1,
Nbn, Nbr1, Ncald, Ncam1, Ncapd2, Ncapd3, Ncapg, Ncapg2, Ncaph2, Ncbp1, Ncbp2, Ncbp2as2, Ncbp3, Ncdn, Nceh1, Ncf4, Nck1, Nckap1, Nckap1l, Ncoa1, Ncoa2, Ncoa3, Ncoa5, Ncoa6, Ncoa7,
Ncor1, Ncor2, Ncs1, Ncstn, Nde1, Ndel1, Ndfip1, Ndfip2, Ndor1, Ndrg4, Ndst1, Ndufa6, Ndufa8, Ndufaf6, Ndufb3, Ndufb4, Ndufb6, Ndufb7, Ndufc1, Ndufc2, Ndufs1, Ndufs4, Ndufs6, Ndufv1, Ndufv2,
Neb, Necap1, Nectin2, Nectin3, Nedd1, Nedd4l, Nedd8, Nedd9, Neil3, Nek1, Nek2, Nek6, Nek7, Nek9, Nelfa, Nemf, Nemp1, Nemp2, Neo1, Nes, Net1, Neto1, Nf1, Nfam1, Nfat5,
Nfatc1, Nfatc2, Nfatc3, Nfe2l1, Nfe2l2, Nfia, Nfib, Nfic, Nfix, Nfkb1, Nfkb2, Nfkbia, Nfkbie, Nfrkb, Nfs1, Nfu1, Nfx1, Nfxl1, Nfya, Nfyb, Ngf, Nherf1, Nhlrc2, Nhlrc3, Nhs,
Nhsl1, Nhsl3, Niban2, Nid1, Nid2, Nin, Nipa2, Nipal1, Nipbl, Nipsnap1, Nisch, Nit1, Nit2, Nkain4, Nkap, Nkapd1, Nkiras1, Nkiras2, Nkrf, Nktr, Nlk, Nln, Nmd3, Nme4, Nme7,
Nmral1, Nmrk2, Nmt1, Nmt2, Nnt, Noa1, Noazfp, Nob1, Noc2l, Noc4l, Noct, Nol11, Nol4l, Nol7, Nol9, Nom1, Nono, Nop58, Nopchap1, Nosip, Notch1, Notch2, Nova1, Nox4, Npas2,
Npat, Npc1, Npdc1, Npepl1, Npepps, Nploc4, Npnt, Npr2, Nprl3, Nptn, Nptx1, Nr0b2, Nr1d1, Nr1d2, Nr2c1, Nr2c2, Nr2c2ap, Nr2f2, Nr2f6, Nr3c1, Nr4a1, Nr4a2, Nr4a3, Nr5a2, Nr6a1,
Nrarp, Nras, Nrbp1, Nrcam, Nrdc, Nrep, Nrf1, Nrip1, Nrn1, Nrp2, Nrros, Nrsn1, Nsd1, Nsd2, Nsd3, Nsf, Nsg1, Nsg2, Nsl1, Nsmaf, Nsmce1, Nsmce4a, Nsmf, Nsrp1, Nsun2,
Nsun3, Nsun4, Nsun5, Nt5c2, Nt5c3, Nt5dc1, Nt5dc3, Nt5e, Ntaq1, Ntm, Ntn1, Ntn4, Ntrk2, Nub1, Nucks1, Nucleolin, Nudcd1, Nudcd2, Nudt16l1, Nudt19, Nudt21, Nudt3, Nudt4, Nudt7, Nuf2,
Nufip2, Numa1, Numb, Numbl, Nup107, Nup133, Nup153, Nup155, Nup160, Nup188, Nup205, Nup210, Nup214, Nup37, Nup42, Nup50, Nup58, Nup62, Nup85, Nup88, Nup98, Nus1, Nusap1, Nvl, Nxf1,
Nxn, Nxpe2, Nxpe3, Nxt2, Nynrin, Oaf, Oasl2, Oat, Obi1, Obscn, Ociad1, Ocrl, Odf2, Odr4, Ofd1, Oga, Ogdh, Ogfod1, Ogfr, Ogn, Ogt, Oit3, Ola1, Olfm1, Olfml2b,
Olfml3, Onecut1, Onecut2, Opa1, Oplah, Or5v1b, Orai1, Orai3, Orc2, Orc3, Orc4, Orc5, Orc6, Orm1, Orm2, Ormdl1, Ormdl2, Ormdl3, Os9, Osbpl11, Osbpl2, Osbpl3, Osbpl5, Osbpl8, Osbpl9,
Osgin2, Osmr, Ostf1, Ostm1, Otud1, Otud4, Otud6b, Otud7b, Otulinl, Oxa1l, Oxct1, Oxr1, Oxsm, Oxsr1, P2rx4, P2ry1, P2ry10, P2ry10b, P2ry6, P4ha1, P4ha2, P4hb, Pabir1, Pabir2, Pabpc1,
Pabpc1l, Pabpn1, Pacc1, Pacs2, Pacsin2, Pacsin3, Paf1, Pafah1b1, Pafah1b2, Pafah1b3, Pah, Paics, Paip1, Paip2, Pak1ip1, Pak2, Pak3, Pak5, Pak6, Pakap, Palb2, Pald1, Pals1, Pals2, Pam,
Pan3, Pank1, Pank3, Panx1, Papola, Papolg, Papss2, Paqr9, Pard3, Parg, Park7, Parp11, Parp14, Parp3, Parp4, Parp6, Parp9, Parpbp, Pars2, Parva, Parvb, Pask, Patl1, Patz1, Pax5,
Paxip1, Pbk, Pbld1, Pbrm1, Pbx1, Pbx3, Pbxip1, Pcbp2, Pcbp4, Pcca, Pcdh10, Pcdh18, Pcdh7, Pcdhb16, Pcdhb21, Pcdhga12, Pcf11, Pcgf2, Pcgf3, Pcgf5, Pcgf6, Pck1, Pck2, Pclaf, Pcm1,
Pcmt1, Pcmtd1, Pcmtd2, Pcna, Pcnx1, Pcnx3, Pcnx4, Pcolce, Pcolce2, Pcsk2, Pcsk5, Pcsk6, Pcx, Pcyox1, Pcyt1a, Pcyt2, Pdap1, Pdcd10, Pdcd11, Pdcd4, Pdcd6, Pdcd6ip, Pdcd7, Pde12, Pde1b,
Pde2a, Pde3b, Pde4b, Pde4d, Pde4dip, Pde5a, Pde7a, Pde7b, Pdgfa, Pdgfb, Pdgfc, Pdgfra, Pdgfrb, Pdha1, Pdhb, Pdhx, Pdia3, Pdia4, Pdia6, Pdik1l, Pdk1, Pdk2, Pdk3, Pdlim1, Pdlim2,
Pdlim3, Pdlim5, Pdlim7, Pdp1, Pdp2, Pdpk1, Pdrg1, Pds5a, Pds5b, Pdss1, Pdxdc1, Pdxp, Pdzd8, Pdzrn3, Pea15a, Peak1, Pear1, Pecr, Pef1, Peg10, Peg3, Peli1, Peli2, Pelp1, Pemt,
Penk, Pepd, Per3, Pex10, Pex11a, Pex11b, Pex12, Pex13, Pex19, Pex2, Pex6, Pex7, Pfdn4, Pfkfb1, Pfkfb2, Pfkfb3, Pfkfb4, Pfkl, Pfkm, Pfkp, Pfn2, Pgam2, Pgap1, Pgd, Pgm1,
Pgm2, Pgm2l1, Pgm5, Pgrmc1, Pgrmc2, Pgs1, Phactr1, Phactr2, Phactr4, Phc2, Phc3, Phf10, Phf11b, Phf12, Phf13, Phf14, Phf2, Phf20, Phf20l1, Phf21a, Phf3, Phf5a, Phf6, Phip, Phka2,
Phkb, Phlda3, Phlpp1, Phlpp2, Phospho2, Phrf1, Phtf1, Phtf2, Pi15, Pi4k2a, Pi4k2b, Pi4ka, Pi4kb, Pias1, Pias2, Pias3, Pias4, Pibf1, Picalm, Pierce2, Piezo1, Piga, Pigc, Pigf, Pigk,
Pigm, Pign, Pigq, Pigr, Pigt, Pigu, Pigw, Pigx, Pik3ap1, Pik3c2a, Pik3ca, Pik3cb, Pik3cd, Pik3cg, Pik3ip1, Pik3r1, Pik3r3, Pikfyve, Pilra, Pim1, Pim3, Pink1, Pip4k2a, Pip4k2b, Pip4k2c,
Pip4p1, Pip4p2, Pip5k1a, Pip5k1c, Pisd, Pitpna, Pitpnc1, Pitpnm2, Pja2, Pkd1, Pkd2, Pkdcc, Pkia, Pkig, Pklr, Pkm, Pkn1, Pkn2, Pknox2, Pkp2, Pkp4, Pla2g15, Pla2g4a, Plaa, Plag1,
Plagl2, Plat, Platr25, Plau, Plcb1, Plcb2, Plcb4, Plcd1, Plce1, Plcg1, Plcg2, Plcl2, Plcxd1, Plcxd2, Pld3, Plec, Plek, Plekha1, Plekha2, Plekha3, Plekha7, Plekhb2, Plekhf2, Plekhg3, Plekhg5,
Plekhh1, Plekhm2, Plekhm3, Plekho2, Plg, Plin2, Plin3, Plk1, Plk2, Plk3, Plk4, Plod2, Plp1, Plpbp, Plpp1, Plpp2, Plpp3, Plpp5, Plppr1, Plppr2, Plrg1, Pls3, Plscr3, Plxdc1, Plxdc2,
Plxna1, Plxna2, Plxnb2, Plxnc1, Plxnd1, Pmaip1, Pmepa1, Pml, Pmp22, Pmpca, Pmpcb, Pms2, Pnisr, Pnkd, Pnma8b, Pnn, Pno1, Pnpla6, Pnpla7, Pnpla8, Pnpo, Pnpt1, Pnrc2, Podnl1, Pofut1,
Pofut2, Poglut1, Poglut2, Poglut3, Pogz, Pold3, Poldip2, Poldip3, Pole, Pole2, Pole4, Polg, Polh, Polk, Polq, Polr1a, Polr1b, Polr1c, Polr2a, Polr2b, Polr2d, Polr2m, Polr3a, Polr3c, Polr3d,
Polr3e, Polr3f, Polr3g, Polr3k, Pom121, Pomp, Pomt1, Pon1, Pon2, Pon3, Pop4, Popdc3, Por, Postn, Pot1a, Pot1b, Pou2af1, Pou2f1, Pou2f2, Ppa2, Ppara, Pparg, Ppargc1a, Ppfia1, Ppfibp1,
Pphln1, Ppid, Ppig, Ppil2, Ppil4, Ppip5k2, Ppm1a, Ppm1b, Ppm1d, Ppm1f, Ppm1g, Ppm1k, Ppm1l, Ppme1, Ppp1ca, Ppp1cb, Ppp1r12a, Ppp1r14c, Ppp1r15b, Ppp1r16b, Ppp1r18, Ppp1r2, Ppp1r3b, Ppp1r3c, Ppp1r8,
Ppp1r9b, Ppp2ca, Ppp2cb, Ppp2r1a, Ppp2r1b, Ppp2r2a, Ppp2r2c, Ppp2r2d, Ppp2r3a, Ppp2r5a, Ppp2r5c, Ppp2r5d, Ppp2r5e, Ppp3ca, Ppp3cb, Ppp3cc, Ppp3r1, Ppp4r2, Ppp4r3a, Ppp4r3b, Ppp5c, Ppp6c, Ppp6r1, Ppp6r3, Pprc1,
Ppt2, Pptc7, Ppwd1, Prag1, Prdm1, Prdm15, Prdm16, Prdm2, Prdx3, Prdx6, Preb, Prelid3b, Prelp, Prep, Prepl, Prex1, Prg4, Prim1, Prim2, Primpol, Prkaa1, Prkaa2, Prkab2, Prkaca, Prkag1,
Prkar1a, Prkar2a, Prkca, Prkcb, Prkcd, Prkce, Prkch, Prkci, Prkcq, Prkcsh, Prkd3, Prkdc, Prkg2, Prkrip1, Prkx, Prlr, Prmt1, Prmt2ip, Prmt5, Prmt7, Prmt8, Prnp, Proc, Prodh2, Prorp,
Prorsd1, Pros1, Proser1, Prox1, Proz, Prpf19, Prpf3, Prpf38b, Prpf39, Prpf4, Prpf40a, Prpf4b, Prpf6, Prpf8, Prps1, Prps1l3, Prr11, Prr12, Prr14l, Prrc1, Prrc2a, Prrc2b, Prrc2c, Prrg1, Prrg4,
Prtg, Prune2, Psap, Psat1, Psd3, Psd4, Psen1, Psip1, Pskh1, Psma1, Psma6, Psmb2, Psmc1, Psmc2, Psmc5, Psmc6, Psmd1, Psmd11, Psmd12, Psmd13, Psmd14, Psmd2, Psmd3, Psmd4, Psmd5,
Psmd6, Psmd7, Psmd8, Psme1, Psme3, Psme4, Psph, Ptar1, Ptbp1, Ptbp2, Ptbp3, Ptcd2, Ptcd3, Ptch1, Ptchd1, Ptdss1, Pter, Ptger4, Ptges3, Ptgfr, Ptgfrn, Ptgr3, Ptgs1, Ptgs2, Ptk2,
Ptk2b, Ptk7, Ptp4a1, Ptp4a2, Ptpn1, Ptpn11, Ptpn12, Ptpn14, Ptpn2, Ptpn21, Ptpn22, Ptpn3, Ptpn4, Ptpn5, Ptpn6, Ptpn7, Ptpn9, Ptpra, Ptprb, Ptprc, Ptprd, Ptpre, Ptprf, Ptprg, Ptprj,
Ptprk, Ptprm, Ptprs, Ptprz1, Puf60, Pum1, Pum2, Pura, Purb, Purg, Pus10, Pvr, Pwp1, Pwp2, Pwwp2a, Pxdn, Pxk, Pxmp4, Pxn, Pxylp1, Pycr3, Pygb, Pygm, Pyroxd2, Pzp2,
Qars1, Qki, Qng1, Qrich1, Qser1, Qsox1, R3hdm1, R3hdm2, Rab10, Rab11a, Rab11b, Rab11fip1, Rab11fip2, Rab11fip3, Rab12, Rab14, Rab18, Rab1a, Rab1b, Rab21, Rab22a, Rab23, Rab27a, Rab28, Rab2a,
Rab2b, Rab31, Rab32, Rab33b, Rab34, Rab35, Rab39a, Rab3gap1, Rab3gap2, Rab3ip, Rab40c, Rab43, Rab5a, Rab5c, Rab6a, Rab6b, Rab7, Rab7b, Rab8b, Rabac1, Rabep1, Rabepk, Rabgap1, Rabgap1l, Rabggtb,
Rabl6, Rac1, Rac2, Racgap1, Rack1, Rad1, Rad17, Rad18, Rad21, Rad23a, Rad23b, Rad50, Rad51, Rad51ap1, Rad51b, Rad51c, Rad51d, Rad52, Rad54l2, Rad9b, Radx, Rae1, Raet1e, Raf1, Rala,
Ralbp1, Ralgapa1, Ralgapa2, Ralgapb, Ralgds, Ralgps2, Raly, Ralyl, Ran, Ranbp1, Ranbp10, Ranbp2, Ranbp3, Ranbp6, Ranbp9, Rangap1, Rap1a, Rap1b, Rap1gds1, Rap2a, Rap2b, Rap2c, Rapgef1, Rapgef2, Rapgef4,
Rapgef5, Rapgef6, Raph1, Rapsn, Rara, Rarg, Rars1, Rasa1, Rasa2, Rasal2, Rasd1, Rasd2, Rasgef1a, Rasgef1b, Rasgrf2, Rasgrp1, Rasgrp4, Rasl2-9, Rassf1, Rassf2, Rassf3, Rassf4, Rassf5, Rb1, Rb1cc1,
Rbbp4, Rbbp5, Rbbp6, Rbbp7, Rbbp8, Rbbp9, Rbfox2, Rbl1, Rbl2, Rbm12, Rbm12b2, Rbm15, Rbm15b, Rbm18, Rbm22, Rbm24, Rbm25, Rbm26, Rbm27, Rbm28, Rbm33, Rbm34, Rbm38, Rbm39, Rbm4,
Rbm43, Rbm45, Rbm47, Rbm4b, Rbm5, Rbm6, Rbm7, Rbm8a, Rbms1, Rbms2, Rbms3, Rbp4, Rbpj, Rbpms2, Rc3h1, Rc3h2, Rcan1, Rcan3, Rcbtb1, Rcc1, Rcc2, Rce1, Rchy1, Rcl1, Rcn1,
Rcn2, Rcor1, Rcor3, Rdh10, Rdh11, Rdh7, Rdx, Reck, Reep1, Reep3, Reep4, Reep5, Reep6, Rel, Relb, Relch, Rell1, Reln, Reps1, Rere, Resf1, Rest, Retreg1, Retreg2, Retreg3,
Retsat, Rev1, Rev3l, Rex1bd, Rexo1, Rexo2, Rfc1, Rfc4, Rffl, Rfk, Rftn1, Rfwd3, Rfx3, Rfx4, Rfx5, Rfx7, Rfxap, Rgcc, Rgl2, Rgma, Rgmb, Rgn, Rgp1, Rgs1, Rgs19,
Rgs2, Rgs3, Rgs5, Rgs7bp, Rgs8, Rhbdd1, Rhbdf2, Rhno1, Rhob, Rhobtb1, Rhobtb2, Rhobtb3, Rhoc, Rhod, Rhog, Rhoq, Rhot1, Rhot2, Rhou, Ric1, Ric8b, Rictor, Rida, Rif1, Rigi,
Rilpl2, Rimoc1, Rin1, Rin2, Rin3, Rint1, Riok1, Riok2, Riok3, Riox1, Ripk1, Ripk2, Ripor1, Ripor2, Rit1, Rit2, Rlf, Rlim, Rmdn1, Rmdn2, Rmnd5a, Rmp64, Rnase4, Rnase6, Rnaseh2b,
Rnd3, Rnf10, Rnf103, Rnf11, Rnf111, Rnf114, Rnf115, Rnf128, Rnf13, Rnf130, Rnf138, Rnf14, Rnf141, Rnf145, Rnf146, Rnf149, Rnf150, Rnf152, Rnf157, Rnf167, Rnf168, Rnf169, Rnf181, Rnf19a, Rnf2,
Rnf213, Rnf214, Rnf216, Rnf217, Rnf220, Rnf24, Rnf31, Rnf38, Rnf4, Rnf41, Rnf44, Rnf6, Rnf8, Rnft1, Rngtt, Rnmt, Rnpep, Rnpepl1, Ro60, Rock1, Rock2, Rogdi, Rora, Rp2, Rpa1,
Rpa2, Rpain, Rpf1, Rpf2, Rpgrip1l, Rpl3, Rpl7, Rpl8, Rpn1, Rpn2, Rpp14, Rpp21, Rpp30, Rpp38, Rpp40, Rprd1a, Rprd2, Rps18-ps5, Rps20, Rps21, Rps27l, Rps6ka1, Rps6ka2, Rps6ka3, Rps6ka5,
Rps6kb1, Rps6kc1, Rps9, Rptor, Rpusd2, Rpusd4, Rrad, Rraga, Rragc, Rras, Rras2, Rrbp1, Rreb1, Rrm1, Rrm2, Rrm2b, Rrn3, Rrp1, Rrp12, Rrp15, Rrp1b, Rrp7a, Rsbn1, Rsbn1l, Rsf1,
Rsl1d1, Rspry1, Rsrc2, Rsrp1, Rsu1, Rtca, Rtel1, Rtf1, Rtkn, Rtn1, Rtn3, Rtn4, Rtn4r, Rtn4rl1, Rtp3, Rtp4, Rttn, Rubcn, Rubcnl, Rufy1, Rufy2, Rufy3, Rundc3b, Runx1, Runx1t1,
Runx2, Runx3, Ruvbl1, Ruvbl2, Rwdd2a, Rwdd4a, Rxra, Rxrb, Ryk, Ryr1, Ryr2, S100a10, S100a13, S100a4, S100pbp, S1pr1, S2bpcox16, Sack1d, Sack1g, Sacm1l, Sacs, Sae1, Safb, Safb2, Sall1,
Sall2, Samd1, Samd4, Samd4b, Samd8, Samd9l, Samhd1, Samsn1, Samtor, Sap130, Sap30, Sap30bp, Sar1a, Sar1b, Saraf, Sardh, Sars1, Sart1, Sart3, Sash1, Satb1, Sav1, Sbf1, Sbf2, Sbno1,
Sbno2, Sc5d, Scaf11, Scaf4, Scaf8, Scai, Scamp1, Scamp5, Scand1, Scara3, Scarb1, Scarb2, Sccpdh, Scfd1, Scfd2, Scly, Scml4, Scn1a, Scn2a, Scn4a, Scn5a, Scoc, Scp2, Scpep1, Scrib,
Scrn3, Scyl1, Scyl2, Scyl3, Sdad1, Sdc1, Sdc2, Sdc4, Sdcbp, Sde2, Sdf2, Sdha, Sdhaf4, Sdhb, Sdhc, Sdr39u1, Sec11a, Sec11c, Sec13, Sec14l1, Sec14l4, Sec16a, Sec16b, Sec22a, Sec22b,
Sec23a, Sec23b, Sec23ip, Sec24a, Sec24b, Sec24c, Sec24d, Sec31a, Sec61a1, Sec61a2, Sec61b, Sec62, Sec63, Secisbp2, Secisbp2l, Seh1l, Sel1l, Selenbp1, Selenbp2, Selenof, Selenoi, Selenoo, Selenop, Selenos, Selenot
